Curated Gene Ontology annotations of one organism
Evidence codes: IDA direct assay

dimethylglycine N-methyltransferase activity (molecular function, GO:0052729)
- Q9KJ20 (Glycine/sarcosine/dimethylglycine N-methyltransferase): enables, IDA PMID:10896953

sarcosine N-methyltransferase activity (molecular function, GO:0052730)
- Q9KJ20: enables, IDA PMID:10896953

glycine betaine biosynthetic process (biological process, GO:0031456)
- Q9KJ20: involved in, IDA PMID:10896953

methylation (biological process, GO:0032259)
- Q9KJ20: involved in, IDA PMID:10896953

Organism: Actinopolyspora halophila
